Organism: Rattus norvegicus
Source: Alliance of Genome Resources disease annotations
Evidence codes: IEA electronic annotation; IMP mutant phenotype

Associated genes (19):
- Asxl1 (ASXL transcriptional regulator 1): implicated via orthology, IEA based on ASXL1 (Hsa)
- Calr (calreticulin): implicated via orthology, IEA based on CALR (Hsa), Calr (Mmu)
- Cdc42 (cell division cycle 42): implicated via orthology, IEA based on Cdc42 (Dme)
- Ercc1 (ERCC excision repair 1, endonuclease non-catalytic subunit): marker via orthology, IEA based on ERCC1 (Hsa)
- Ercc2 (ERCC excision repair 2, TFIIH core complex helicase subunit): implicated via orthology, IEA based on ERCC2 (Hsa)
- Ezh2 (enhancer of zeste 2 polycomb repressive complex 2 subunit): implicated via orthology, IEA based on EZH2 (Hsa)
- Flt3 (Fms related receptor tyrosine kinase 3): marker via orthology, IEA based on FLT3 (Hsa)
- Flt3lg (Fms related receptor tyrosine kinase 3 ligand): marker via orthology, IEA based on FLT3LG (Hsa)
- Gata1 (GATA binding protein 1): implicated via orthology, IEA based on Gata1 (Mmu) | marker via orthology, IEA based on GATA1 (Hsa)
- Hfe (homeostatic iron regulator): implicated via orthology, IEA based on HFE (Hsa)
- Jak2 (Janus kinase 2): implicated via orthology, IEA based on JAK2 (Hsa), Jak2 (Mmu)
- Kmt2a (lysine methyltransferase 2A): implicated via orthology, IEA based on KMT2A (Hsa)
- Mpl (MPL proto-oncogene, thrombopoietin receptor): implicated via orthology, IEA based on MPL (Hsa) | implicated, IMP PMID:19671919
- Myb (MYB proto-oncogene, transcription factor): implicated via orthology, IEA based on Myb (Mmu)
- Ncor2 (nuclear receptor co-repressor 2): implicated via orthology, IEA based on Ncor2 (Mmu)
- Setbp1 (SET binding protein 1): implicated via orthology, IEA based on SETBP1 (Hsa)
- Sh2b3 (SH2B adaptor protein 3): implicated via orthology, IEA based on SH2B3 (Hsa)
- Tgfb1 (transforming growth factor, beta 1): marker via orthology, IEA based on TGFB1 (Hsa)
- Tp53 (tumor protein p53): marker via orthology, IEA based on TP53 (Hsa)

Disease: myelofibrosis
A myeloid neoplasm that is located in the bone marrow which results in bone marrow being replaced by fibrous (scar) tissue.
Identifier: DOID:4971
Synonyms: Agnogenic Myeloid Metaplasia; agnogenic myeloid metaplasias; aleukemic myelosis; bone marrow fibroses; Bone Marrow Fibrosis; Chronic Idiopathic Myelofibrosis
Parent terms: is a myeloid neoplasm
